GO term: epidermis morphogenesis
Species: Macaca mulatta
Database: Gene Ontology annotations
Description: The process in which the anatomical structures of the epidermis are generated and organized. The epidermis is the outer epithelial layer of an animal, it may be a single layer that produces an extracellular material (e.g. the cuticle of arthropods) or a complex stratified squamous epithelium, as in the case of many vertebrate species.
Identifier: GO:0048730
Parent terms: is a morphogenesis of an epithelium; part of epidermis development
Child terms with annotated genes: hair follicle morphogenesis (11)
Aspect: biological process
Evidence codes: IEA electronic annotation

Genes annotated directly (2):
- WNT10A (Wnt family member 10A): involved in, IEA
- A0A5F8A465: involved in, IEA

Further genes annotated to more specific terms (10):
BCL2, DLX3, DSC1, KRT25, KRT27, KRT28, KRT71, LOC717517, RHBDF2, TGFB2
